GO term: positive regulation of toll-like receptor 4 signaling pathway
Species: Bos taurus
Database: Gene Ontology annotations
Description: Any process that activates or increases the frequency, rate, or extent of toll-like receptor 4 signaling pathway.
Identifier: GO:0034145
Synonyms: positive regulation of TLR4 signaling pathway; positive regulation of toll-like receptor 4 signalling pathway
Parent terms: is a regulation of toll-like receptor 4 signaling pathway; is a positive regulation of pattern recognition receptor signaling pathway
Regulates: positively regulates toll-like receptor 4 signaling pathway
Aspect: biological process
Evidence codes: IBA biological aspect of ancestor; IEA electronic annotation; ISS sequence or structural similarity

Genes annotated directly (3):
- CD14 (CD14 molecule): involved in, ISS
- TICAM2 (TIR domain containing adaptor molecule 2): involved in, ISS
- WDFY1 (WD repeat and FYVE domain containing 1): involved in, ISS; IBA; IEA

Genes annotated directly: involved in, IEA (8):
PTPN22, LYN, F2RL1, LBP, ZNRF1, TIRAP, IFI35, NR1H3
